muscle cell migration
Danio rerio, ZFIN single-gene phenotypes, by affected structure or process

The orderly movement of a muscle cell from one site to another, often during the development of a multicellular organism.

Identifier: GO:0014812
Parent terms: is a cell migration
Aspect: biological process

Genes whose perturbation gives this phenotype (11):
- akap12b (A-kinase anchoring protein 12b): (disrupted) i104Tg + MO1-akap12b ZDB-PUB-141224-13; (disrupted) i104Tg + MO5-akap12b ZDB-PUB-141224-13
- cdh15 (cadherin 15, type 1, M-cadherin (myotubule)): (arrested) AB + MO1-cdh15 ZDB-PUB-031217-2; (arrested) AB + MO3-cdh15 ZDB-PUB-031217-2; (arrested) AB + MO2-cdh15 ZDB-PUB-031217-2
- cdh2 (cadherin 2, type 1, N-cadherin (neuronal)): (arrested) cdh2<tm101/tm101> ZDB-PUB-031217-2
- cxcl12a (C-X-C motif chemokine ligand 12a): (disrupted) WT + MO4-cxcl12a ZDB-PUB-070212-29; (arrested) WT + MO4-cxcl12a ZDB-PUB-070212-29
- eaf1 (ELL associated factor 1): (disrupted) AB + MO1-eaf1 ZDB-PUB-090424-17
- eaf2 (ELL associated factor 2): (disrupted) AB + MO1-eaf2 ZDB-PUB-090424-17
- gpc4 (glypican 4): (disrupted) gpc4<m119/m119> ZDB-PUB-070920-4
- lamb1a (laminin subunit beta 1a): (disrupted) WT + MO1-lamb1a ZDB-PUB-081008-13
- lamc1 (laminin subunit gamma 1): (disrupted) WT + MO3-lamc1 ZDB-PUB-081008-13
- loxa (lysyl oxidase a): (disrupted) WT + MO2-loxa ZDB-PUB-080512-9
- vangl2 (VANGL planar cell polarity protein 2): (disrupted) vangl2<m209/m209> ZDB-PUB-070920-4
